Organism: Mus musculus
Source: TISSUES (Jensen lab), knowledge channel; confidence from 1 to 5
Aspect: BrendaTissueOBO

Genes annotated directly (1):
- Procr (protein C receptor, endothelial): confidence 4, UniProtKB-RC

Term: hemangioendothelioma cell
A true neoplasm of vascular origin, characterized by proliferation of endothelial cells in and about the vascular lumen; it is usually considered to be intermediate in grade between hemangioma and hemangiosarcoma but sometimes is used to denote the latter.
Identifier: BTO:0001737
